Organism: Macaca mulatta
Source: Gene Ontology annotations
Aspect: biological process
Evidence codes: IEA electronic annotation

Genes annotated directly: involved in, IEA (8):
- CD34 (CD34 molecule)
- DSG2 (desmoglein 2)
- NES (nestin)
- RNF43 (ring finger protein 43)
- TRIM71 (tripartite motif containing 71)
- WNT3 (Wnt family member 3)
- WNT7B (Wnt family member 7B)
- ZNRF3 (zinc and ring finger 3)

Further genes annotated to more specific terms (11):
WNT10B ARIH2 YTHDF2 WNT2B WNT5A F6PPY8 SIX2 ANG A0A5F7ZAL9 SFRP2 ETV6

GO term: stem cell proliferation
The multiplication or reproduction of stem cells, resulting in the expansion of a stem cell population. A stem cell is a cell that retains the ability to divide and proliferate throughout life to provide progenitor cells that can differentiate into specialized cells.
Identifier: GO:0072089
Parent terms: is a cell population proliferation
Child terms with annotated genes: hematopoietic stem cell proliferation (10); mesenchymal stem cell proliferation (2)
